Organism: Homo sapiens
Source: miEAA, GO Annotations indirect mature

microRNAs (259):
hsa-miR-5589-3p, hsa-miR-4711-5p, hsa-miR-19b-3p, hsa-miR-4530, hsa-miR-30c-2-3p, hsa-miR-130a-3p, hsa-miR-340-5p, hsa-miR-4671-3p, hsa-miR-4439, hsa-miR-585-5p, hsa-miR-29a-3p, hsa-miR-8055, hsa-miR-3184-5p, hsa-miR-4253, hsa-miR-143-3p, hsa-miR-3142, hsa-miR-548c-3p, hsa-miR-6846-5p, hsa-miR-4306, hsa-miR-1253, hsa-miR-598-3p, hsa-miR-539-5p, hsa-miR-7-5p, hsa-miR-1276, hsa-miR-6729-5p,
hsa-miR-4692, hsa-miR-625-5p, hsa-miR-23b-3p, hsa-miR-654-5p, hsa-miR-6505-5p, hsa-miR-423-5p, hsa-miR-3123, hsa-miR-548a-3p, hsa-miR-6848-5p, hsa-miR-943, hsa-miR-196a-5p, hsa-miR-613, hsa-let-7f-5p, hsa-miR-557, hsa-miR-5187-5p, hsa-miR-302c-5p, hsa-miR-4260, hsa-miR-6867-5p, hsa-miR-122b-3p, hsa-miR-5582-3p, hsa-miR-142-3p, hsa-miR-4736, hsa-miR-6882-5p, hsa-miR-583, hsa-miR-4760-3p,
hsa-miR-6792-5p, hsa-miR-3622b-5p, hsa-miR-5194, hsa-miR-3613-3p, hsa-miR-301b-3p, hsa-miR-4659a-3p, hsa-miR-324-3p, hsa-miR-3163, hsa-miR-4304, hsa-miR-548ar-3p, hsa-miR-586, hsa-miR-296-3p, hsa-miR-4518, hsa-miR-550b-2-5p, hsa-miR-4668-5p, hsa-miR-1193, hsa-miR-6873-5p, hsa-miR-130b-3p, hsa-miR-548ba, hsa-miR-4488, hsa-miR-653-5p, hsa-miR-548ai, hsa-miR-891b, hsa-miR-6893-5p, hsa-miR-4773,
hsa-miR-519c-5p, hsa-miR-29c-3p, hsa-miR-520c-5p, hsa-miR-129-5p, hsa-miR-522-5p, hsa-miR-335-5p, hsa-miR-4639-5p, hsa-miR-541-3p, hsa-miR-1250-3p, hsa-miR-6743-5p, hsa-let-7g-3p, hsa-miR-5590-5p, hsa-miR-4699-3p, hsa-miR-570-3p, hsa-miR-324-5p, hsa-miR-3616-3p, hsa-miR-19a-3p, hsa-miR-3665, hsa-miR-4733-3p, hsa-miR-4270, hsa-miR-6795-5p, hsa-miR-1226-3p, hsa-miR-122-5p, hsa-miR-382-3p, hsa-miR-6871-3p,
hsa-miR-4709-3p, hsa-miR-4650-5p, hsa-miR-432-3p, hsa-miR-6079, hsa-miR-4644, hsa-miR-374c-5p, hsa-miR-548g-5p, hsa-miR-4453, hsa-miR-641, hsa-miR-3148, hsa-miR-6722-3p, hsa-miR-4688, hsa-miR-29b-3p, hsa-miR-548aw, hsa-miR-3925-5p, hsa-miR-4676-5p, hsa-miR-4538, hsa-miR-664b-3p, hsa-miR-495-5p, hsa-miR-548f-3p, hsa-miR-142-5p, hsa-miR-493-5p, hsa-miR-664a-3p, hsa-miR-4441, hsa-miR-5590-3p,
hsa-miR-548az-3p, hsa-miR-21-3p, hsa-miR-301a-3p, hsa-miR-4802-3p, hsa-miR-4742-3p, hsa-miR-589-3p, hsa-miR-124-3p, hsa-miR-519b-5p, hsa-miR-320a-3p, hsa-miR-6754-5p, hsa-miR-3617-5p, hsa-miR-4295, hsa-miR-6738-5p, hsa-miR-1237-5p, hsa-miR-1304-5p, hsa-miR-4783-5p, hsa-miR-1909-3p, hsa-miR-1-3p, hsa-miR-183-5p, hsa-miR-4697-5p, hsa-miR-1290, hsa-miR-7851-3p, hsa-miR-3680-3p, hsa-miR-382-5p, hsa-miR-655-3p,
hsa-miR-132-3p, hsa-miR-186-5p, hsa-miR-1915-5p, hsa-miR-4662a-3p, hsa-miR-6887-5p, hsa-miR-6124, hsa-miR-4763-3p, hsa-miR-519a-5p, hsa-miR-634, hsa-miR-548f-5p, hsa-miR-6734-5p, hsa-miR-1208, hsa-miR-19b-2-5p, hsa-miR-510-5p, hsa-let-7a-2-3p, hsa-miR-6841-3p, hsa-miR-5700, hsa-miR-744-5p, hsa-miR-877-5p, hsa-miR-619-3p, hsa-miR-4729, hsa-miR-940, hsa-miR-3666, hsa-miR-564, hsa-miR-4311,
hsa-miR-1911-5p, hsa-miR-7856-5p, hsa-miR-548e-3p, hsa-miR-6088, hsa-miR-4777-5p, hsa-miR-5580-3p, hsa-miR-511-3p, hsa-miR-6721-5p, hsa-miR-6862-5p, hsa-miR-1305, hsa-miR-27b-3p, hsa-miR-548x-5p, hsa-miR-1245b-5p, hsa-miR-6765-5p, hsa-miR-4649-5p, hsa-miR-9500, hsa-miR-575, hsa-miR-5682, hsa-miR-1324, hsa-miR-570-5p, hsa-miR-648, hsa-miR-1266-5p, hsa-miR-4770, hsa-miR-548aj-5p, hsa-miR-19b-1-5p,
hsa-miR-493-3p, hsa-miR-490-5p, hsa-miR-876-5p, hsa-miR-548ag, hsa-miR-211-3p, hsa-miR-518f-5p, hsa-miR-520g-5p, hsa-miR-4678, hsa-let-7c-3p, hsa-miR-1279, hsa-miR-206, hsa-miR-1972, hsa-miR-3659, hsa-miR-526a-5p, hsa-miR-890, hsa-miR-196b-5p, hsa-miR-1207-5p, hsa-miR-4693-3p, hsa-miR-3167, hsa-miR-502-5p, hsa-miR-579-3p, hsa-miR-3185, hsa-miR-6808-5p, hsa-miR-1827, hsa-miR-1246,
hsa-miR-1180-3p, hsa-miR-369-3p, hsa-miR-4428, hsa-miR-6728-5p, hsa-miR-548an, hsa-miR-454-3p, hsa-miR-5192, hsa-miR-1914-3p, hsa-miR-450b-5p, hsa-miR-4696, hsa-miR-4328, hsa-miR-523-5p, hsa-miR-19a-5p, hsa-miR-6077, hsa-miR-185-5p, hsa-miR-4514, hsa-miR-1227-3p, hsa-miR-18a-5p, hsa-miR-3978, hsa-miR-5696, hsa-miR-4280, hsa-miR-486-3p, hsa-miR-518e-5p, hsa-miR-1468-3p, hsa-miR-4659b-3p,
hsa-miR-518d-5p, hsa-miR-507, hsa-miR-595, hsa-miR-6760-3p, hsa-miR-7112-3p, hsa-miR-3136-5p, hsa-miR-5197-3p, hsa-miR-106a-3p, hsa-miR-1261

microRNA set: positive regulation of cyclic-nucleotide phosphodiesterase activity (GO:0051343)
